# RLF (RLF zinc finger)

Organism: Homo sapiens
Source: ChEA3 tissue library, all tissues
Content: genes co-expressed with the factor in samples of this tissue

Co-expressed genes (300):
CDCA4P4, ZNF408, RP11-627K11.3, RP11-829H16.5, ANKRD34A, RP11-39E3.5, RP11-65E22.2, IL33R, FRYL, KDM3A, ZBTB11, HMGB1P19, RP11-20I20.1, CYSLTR2, RP11-295P9.2, LRRC31, RP11-402J7.2, SF3B1, CHD1, RGPD6, CHORDC1, MED23, ZKSCAN5, RSRC2, SLC30A1,
ALMS1, ZBTB21, HAPSTR1, FUBP1, VMP1, NSMAF, AHCTF1, IL24, ZNF644, TMEM39A, TMEM106B, SNIP1, APOLD1, JMJD1C, CSMD2, MIA3, MED13, CCNT2, RLIM, RP11-429A20.2, LRRC37A4P, CLP1, NSD3, RANBP2, CNOT4,
CCNT1, PCF11, USP47, MYCL, MYLIP, UBXN7, BLZF1, SRSF3, BACH1, ALG10B, TOPBP1, SCAF8, NUP58, ZNF460, FOXJ3, PCM1, AFF4, HERC1, CUL3, RB1CC1, RO60, PJA2, TTLL13, ZNF518B, RC3H1,
RNF169, TRAPPC11, ZNF112, RIF1, ZNF451, NANOS1, AP1B1P1, BCLAF1, SP3, RGPD5, CEP350, TOPORS, SYNE2, GPBP1, KAT6A, OGT, MGA, DNM1P51, BLTP1, VPS13B, MPHOSPH9, ATG12, KNTC1, KMT2C, DCP2,
JMY, NIPBL, PPP4R3A, OGA, ADAM17, GCC2, MXI1, CHD2, RGPD8, PTBP2, EIF5, UBR5, SNX13, WDR26, THSD7B, ZNF841, USP34, SMARCA5, TRIT1, YME1L1, CTDSPL2, KLHL11, SIN3A, ANKRD46, PHIP,
DNAJC24, SETD2, YLPM1, SEC24A, CHSY3, RNF38, ZNF207, KLHL24, ZNF300, C4orf17, HIPK1, MDM4, UBE2L2, CBLB, ZDBF2, PKN2, ZHX1, TET2, BIRC6, GOLGB1, MTRNR2L12, RNMT, KMT2E, VCPIP1, DHX15,
TRIP12, TCERG1, DDX3X, DNAJA1, N4BP1, KRR1, DENND4A, RIMBP3C, TP53BP1, GGNBP1, ANKRD28, WDR48, MED13L, RBM27, INHBA, TIGD1, TET3, MKLN1, SMG1P6, CLN5, MAPK8, ANKAR, CEP192, FEM1C, PCNX1,
SCAPER, NUP98, TRIM36, HOXD8, MORF4L1, AC007326.1, LCOR, OSER1, WSB1, GEM, ZNF160, RP11-384K6.6, RGPD2, SPATA31G1, PIKFYVE, CALM2, CEP170, UBE2L4, PGAP1, SMG1, COG3, YEATS2, SPAG9, MTRNR2L8, MLLT11,
PRICKLE2, RBM5, ERBIN, ATF7IP, INVS, APLF, HIVEP1, IFRD1, PLCG2, ARK2N, TXNDC16, BRWD1, ZDHHC17, RP11-109N23.5, SRSF10, NUFIP2, NBPF26, ZSCAN9, ATAD1, ZEB2, TENT2, MORF4L2, EIF4EP1, USPL1, ROBO1,
MYCBP2, ZBED6, RNF111, ZZZ3, P4HA1, CBX5, SAT1, ZNF417, CLK1, SMARCAD1, RBM33, CEP152, USP33, ZFR, MAPK6, NUDT16L2P, TPR, AC016753.1, AZIN1, ZNF654, USP3, REV3L, GAPDHP62, MEX3C, YPEL2,
TPRXL, EFCAB5, ARL5B, AK3P5, HELZ, AGTPBP1, KDM5A, FNBP1L, TUT7, ZNF124, KIF14, MORC3, HBP1, CCP110, NAA25, TET1, NFE2L3P1, AGO2, WRN, RGPD1, ZBTB10, CENPL, SEC24B, BRAF, ERCC6L2,
EP300, ARID2, NKTR, USP37, CEP97, AP000769.1, PRPF40A, BTAF1, MTRNR2L1, USP25, CLASP1, FRRS1, DMXL2, PPT1, ATAD2B, CCNYL2, ZNF410, PRDM2, ZC3H14, CCL26, SCAF4, RBM15, SMG1P1, ZNF354B, IFNL4
